# wound healing

Organism: Homo sapiens
Source: miEAA, miRPathDB GO Biological process mature

microRNAs (50):
hsa-miR-1-3p, hsa-miR-101-3p, hsa-miR-106a-5p, hsa-miR-124-3p, hsa-miR-125a-5p, hsa-miR-126-3p, hsa-miR-128-3p, hsa-miR-132-3p, hsa-miR-143-3p, hsa-miR-144-3p, hsa-miR-145-5p, hsa-miR-146a-5p, hsa-miR-1471, hsa-miR-155-5p, hsa-miR-184, hsa-miR-18a-5p, hsa-miR-194-5p, hsa-miR-195-5p, hsa-miR-196b-5p, hsa-miR-199a-3p, hsa-miR-199a-5p, hsa-miR-19a-3p, hsa-miR-200a-3p, hsa-miR-200b-3p, hsa-miR-200c-3p,
hsa-miR-203a-3p, hsa-miR-205-5p, hsa-miR-218-5p, hsa-miR-22-3p, hsa-miR-221-3p, hsa-miR-224-5p, hsa-miR-23a-3p, hsa-miR-29a-3p, hsa-miR-29b-1-5p, hsa-miR-29b-3p, hsa-miR-29c-3p, hsa-miR-301a-5p, hsa-miR-30a-3p, hsa-miR-34a-5p, hsa-miR-34c-5p, hsa-miR-3658, hsa-miR-410-3p, hsa-miR-451a, hsa-miR-494-3p, hsa-miR-497-5p, hsa-miR-6825-3p, hsa-miR-6826-5p, hsa-miR-9-3p, hsa-miR-9-5p, hsa-miR-98-5p
